# ureteric bud formation

Organism: Canis lupus familiaris
Source: Gene Ontology annotations
Aspect: biological process
Evidence codes: IEA electronic annotation

The developmental process pertaining to the initial formation of the ureteric bud from the Wolffian duct. This process begins when the bud protrudes from the duct and ends when it is a recognizable bud.

Genes annotated directly: involved in, IEA (4):
GATA3 GDNF GREM1 NOG

Identifier: GO:0060676
Parent terms: is a mesonephric tubule formation; part of ureteric bud morphogenesis
